Transcription factor: GLYR1 (glyoxylate reductase 1 homolog)
Species: Homo sapiens
Database: ChEA3 tissue library, breast
Content: genes co-expressed with the factor in samples of this tissue

Co-expressed genes (300):
UBN1, ESRP2, ARF3, ROGDI, RUSF1, ZNF768, ABCA3, ACVR1B, FOXA1, RAB5B, FAM234A, RAB1B, IQCE, CGN, NHSL3, RAB11FIP3, RHBDF1, ZNF664, PTPA, TAOK2, AKT1, FBRS, DDX23, EDC4, IFT140,
TMBIM6, REPIN1, PYGO2, CDH1, SEC16A, EIF3C, NUDT16L1, NHERF1, PSKH1, MGRN1, UBA1, ATP6AP1, ADCY6, TJP3, CYB561, MCCC2, DVL3, PIP4K2C, SPDEF, GSE1, PDPK1, RAB40C, UBFD1, CAMSAP3, BAHD1,
RNF40, SPRYD3, PIGQ, PGAP6, HTT, TP53I11, ZNF512B, WDR24, INPPL1, GTF3C1, ANKRD52, PPM1H, SSH3, ZER1, PI4KA, NECTIN2, ZBTB42, ERBB3, NAA60, ABCA2, MAZ, PIAS3, CHMP1A, TSPAN13, DNAJA3,
PRRC2B, HID1, TSPAN15, WFS1, AMDHD2, PCBP2, GRINA, GORASP1, VPS52, EEIG1, COPG1, NOMO1, SEPHS2, USP7, PPP4C, STARD10, XBP1, TBC1D10B, NUP210, RAB17, CRAMP1, WBP1, KRT19, FAM86HP, DRC4,
RUSC1, PPIL2, ATXN7L3B, ULK1, NUMA1, SYNGR2, NCOA5, MCRS1, AC138969.4, MBD6, TBC1D9B, RHOT2, ZNF467, CA12, ZBTB7B, PRSS22, BCL9, TXNDC11, FAM174B, FAAH, NBEAL2, UBQLN4, UNC45A, IPO4, JUP,
TTC39A, MCM3AP, CDC50B, GAK, TIMELESS, CDC42BPB, EPN3, ANGEL1, CS, OS9, MT-CO1, SLC5A6, SLC25A10, CREB3L4, TMEM254, KATNIP, ZNF316, JPT2, PI4KB, TELO2, DDR1, PFKL, PDXDC1, IRX5, FAM222A,
CTDSP1, SPATA2L, ABAT, APH1A, TRAP1, CNNM4, FBXL19, DHX38, DBNDD1, GRHL2, RNF31, FKBP4, GPR27, IDH2, CCDC97, TRIM26, CLPTM1, RARA, NME4, NAXD, DYNLL2, CACFD1, RCC2, PCNX3, ANAPC2,
PRSS8, POLR3E, ZNF629, MYO1D, ZNF213, GBF1, U2AF2, PRPF19, CREBBP, ARHGAP1, SNRNP200, RAB25, ZNF687, AP2M1, NOMO3, USP21, HIP1R, CERS2, VPS37C, CRIP2, SYVN1, AP1B1, DNAL4, AP1G2, PRR5-ARHGAP8,
DUSP16, EFHD1, FAM120AOS, EARS2, GNAS, HSPB1, CLDN4, PPP1R26, HOXC13, GPS1, NPDC1, TMEM129, TSPYL4, PLXNB2, RAI1, STUB1, MSRB1, CACNA1H, CORO1B, UNK, ZNF646, MAGED2, DDX42, PHF8, MAGEF1,
CACNG4, ERGIC1, ARRDC1, UBTF, SMARCD2, FIZ1, ASCC2, CLCN7, PPP1R13B, SETD1B, ATP2C2, SRRM2, CLK2, PLEKHA6, GPR160, GATA3, RGL2, AAMP, EPS8L1, KAT8, METTL25B, HMG20B, FUS, DLG3, AC005077.14,
CMTM4, CDS1, CUL7, INTS1, SHTN1, SLC61A1, CELSR1, ADAR, GPRC5C, ELAPOR1, SMARCC2, CISH, CXXC5, ANXA9, RAB6C, PATZ1, FLYWCH2, SRCAP, MBTPS1, MT-ND4, KCTD13, CPT1A, PPP2R2C, RAB15, RHBDD2,
CEP170B, ALDOA, RTN4RL1, RNF44, GRK2, P4HB, COG4, HNRNPUL2-BSCL2, ANKHD1-EIF4EBP3, E4F1, KRT8, BCAM, SLC9A1, EIF2B5, COPZ1, GOLGA1, NINJ1, TOB1, SUDS3, RHOB, ERI2, XXBAC-BPG248L24.10, TPRN, SMG7, LLGL2
